# HDAC10-IN-2 (hydrochloride)

Organism: Homo sapiens
Source: Probes & Drugs

Targets (4):
- HDAC1 (histone deacetylase 1): biochemical pActivity 5.52
- HDAC10 (histone deacetylase 10): biochemical pActivity 7.7
- HDAC6 (histone deacetylase 6): biochemical pActivity 5.43
- HDAC8 (histone deacetylase 8): biochemical pActivity 6.38
